URA7
Saccharomyces cerevisiae, YeastEnrichr library PPI Hubs BioGRID 2018

Set type: interaction partners of the named gene

Genes (66):
- AAT2 (aspartate transaminase AAT2)
- ASN2 (asparagine synthase (glutamine-hydrolyzing) 2)
- BUD32 (serine/threonine protein kinase BUD32)
- CDC28 (cyclin-dependent serine/threonine-protein kinase CDC28)
- CLU1 (translation initiation factor 3 subunit CLU1)
- CPA2 (carbamoyl-phosphate synthase (glutamine-hydrolyzing) CPA2)
- DHH1 (DExD/H-box ATP-dependent RNA helicase DHH1)
- EFT1 (elongation factor 2)
- ESP1 (separase)
- FDH1 (formate dehydrogenase (NAD+))
- GCN5 (histone acetyltransferase GCN5)
- KIN28 (TFIIH complex serine/threonine-protein kinase subunit KIN28)
- LSM1 (Lsm1p)
- LYS12 (homoisocitrate dehydrogenase)
- MAD2 (spindle checkpoint protein MAD2)
- MAE1 (malate dehydrogenase (oxaloacetate-decarboxylating))
- MRPL3 (mitochondrial 54S ribosomal protein mL44 MRPL3)
- PHO4 (phosphate-sensing transcription factor PHO4)
- PHO85 (cyclin-dependent serine/threonine-protein kinase PHO85)
- PKC1 (protein kinase C)
- PMP1 (proteolipid ATPase)
- PSA1 (mannose-1-phosphate guanylyltransferase)
- PUF2 (Puf2p)
- RLP7 (Rlp7p)
- RPB2 (DNA-directed RNA polymerase II core subunit RPB2)
- RPC82 (DNA-directed RNA polymerase III subunit C82)
- RPL17B (60S ribosomal protein uL22 RPL17B)
- RPL19A (60S ribosomal protein eL19 RPL19A)
- RPL1A (60S ribosomal protein uL1 RPL1A)
- RPL2A (60S ribosomal protein uL2 RPL2A)
- RPL35A (60S ribosomal protein uL29 RPL35A)
- RPL4A (60S ribosomal protein uL4 RPL4A)
- RPL6A (60S ribosomal protein eL6 RPL6A)
- RPN1 (proteasome regulatory particle base subunit RPN1)
- RPN10 (proteasome regulatory particle base subunit RPN10)
- RPN11 (proteasome regulatory particle lid subunit RPN11)
- RPN2 (proteasome regulatory particle base subunit RPN2)
- RPN8 (proteasome regulatory particle lid subunit RPN8)
- RPS14A (40S ribosomal protein uS11 RPS14A)
- RPS5 (40S ribosomal protein uS7 RPS5)
- RPS6A (40S ribosomal protein eS6 RPS6A)
- RPT3 (proteasome regulatory particle base subunit RPT3)
- RPT5 (proteasome regulatory particle base subunit RPT5)
- RPT6 (proteasome regulatory particle base subunit RPT6)
- RVS167 (amphiphysin)
- SAM1 (methionine adenosyltransferase SAM1)
- SBP1 (Sbp1p)
- SEC27 (coatomer subunit beta')
- SET4 (Set4p)
- SPB4 (ATP-dependent RNA helicase SPB4)
- SPT10 (Spt10p)
- SSB1 (Hsp70 family ATPase SSB1)
- SSB2 (Hsp70 family ATPase SSB2)
- STT3 (dolichyl-diphosphooligosaccharide--protein glycosyltransferase subunit STT3)
- SUP35 (translation termination factor GTPase eRF3)
- SWM1 (Swm1p)
- TIF1 (translation initiation factor eIF4A)
- TIF2 (translation initiation factor eIF4A)
- TUB1 (alpha-tubulin TUB1)
- UBP10 (ubiquitin-specific protease UBP10)
- UBP3 (mRNA-binding ubiquitin-specific protease UBP3)
- UBP8 (ubiquitin-specific protease UBP8)
- URA7 (CTP synthase URA7)
- URA8 (CTP synthase URA8)
- YGL081W (uncharacterized protein)
- YKT6 (palmitoyltransferase YKT6)
